Organism: Mus musculus
Source: Gene Ontology annotations
Aspect: cellular component
Evidence codes: IBA biological aspect of ancestor; IEA electronic annotation; ISO sequence orthology; ISS sequence or structural similarity

Genes annotated directly (6):
- Lamtor1 (late endosomal/lysosomal adaptor, MAPK and MTOR activator 1): is active in, ISO | part of, IEA; ISS; IBA; ISO
- Lamtor5 (late endosomal/lysosomal adaptor, MAPK and MTOR activator 5): part of, IEA; ISS; IBA; ISO
- Slc38a9 (solute carrier family 38, member 9): colocalizes with, ISS; IEA; ISO
- Lamtor3 (late endosomal/lysosomal adaptor, MAPK and MTOR activator 3): part of, ISS; IBA; IEA; ISO
- Lamtor4 (late endosomal/lysosomal adaptor, MAPK and MTOR activator 4): part of, IEA; ISS; IBA; ISO
- Lamtor2 (late endosomal/lysosomal adaptor, MAPK and MTOR activator 2): part of, ISS; IBA; IEA; ISO

GO term: Ragulator complex
A vacuolar membrane-anchored guanine nucleotide exchange factor (GEF) complex for the Rag GTPases (Gtr1-Gtr2 GTPase complex GO:1990131) in TORC1 signaling pathway. In human, Ragulator is comprised of the membrane anchor subunit LAMTOR1 (Meh1p in S. cerevisiae, Lam1 in S. pombe), a GEF subunit LAMTOR2 ( Slm4 in S. cerevisiae , Lam2 in S. pombe ) , LAMTOR3 (no S. cerevisiae ortholog identified, Lam3 in S. pombe) , LAMTOR4 (no S. cerevisiae ortholog identified, Lam4 in S. pombe), and LAMTOR5 (no S. cerevisiae or S. pombe ortholog identified).
Identifier: GO:0071986
Synonyms: MAPKSP1/ROBLD3/C11orf59 complex; Rag GEF
Parent terms: is a guanyl-nucleotide exchange factor complex; is a membrane protein complex; part of vacuolar membrane
